Organism: Homo sapiens
Source: Enrichr library Virus-Host PPI P-HIPSTer 2020
Set type: human proteins that interact, or are predicted to interact, with a virus or viral protein
Resource: http://phipster.org/

Genes (56):
- ELAVL1 (ELAV like RNA binding protein 1)
- CUL3 (cullin 3)
- SHROOM1 (shroom family member 1)
- GSK3B (glycogen synthase kinase 3 beta)
- RBL2 (RB transcriptional corepressor like 2)
- YWHAQ (tyrosine 3-monooxygenase/tryptophan 5-monooxygenase activation protein theta)
- TP63 (tumor protein p63)
- VCP (valosin containing protein)
- HSPA5 (heat shock protein family A (Hsp70) member 5)
- TARS1 (threonyl-tRNA synthetase 1)
- BRCA1 (BRCA1 DNA repair associated)
- TRIM28 (tripartite motif containing 28)
- STAT1 (signal transducer and activator of transcription 1)
- FN1 (fibronectin 1)
- COPB1 (coat protein complex I subunit beta 1)
- SUMO2 (small ubiquitin like modifier 2)
- TRIB3 (tribbles pseudokinase 3)
- RBL1 (RB transcriptional corepressor like 1)
- SRC (SRC proto-oncogene, non-receptor tyrosine kinase)
- PPP2R1A (protein phosphatase 2 scaffold subunit Aalpha)
- CSNK2A1 (casein kinase 2 alpha 1)
- GRB2 (growth factor receptor bound protein 2)
- STAT3 (signal transducer and activator of transcription 3)
- ESR1 (estrogen receptor 1)
- TP73 (tumor protein p73)
- NPM1 (nucleophosmin 1)
- PFAS (phosphoribosylformylglycinamidine synthase)
- AP2A1 (adaptor related protein complex 2 subunit alpha 1)
- UBD (ubiquitin like modifier D)
- TAP2 (transporter 2, ATP binding cassette subfamily B member)
- CNDP2 (carnosine dipeptidase 2)
- CTNNB1 (catenin beta 1)
- TK1 (thymidine kinase 1)
- PPP2CA (protein phosphatase 2 catalytic subunit alpha)
- RB1 (RB transcriptional corepressor 1)
- BAG3 (BAG cochaperone 3)
- APP (amyloid beta precursor protein)
- HSPA8 (heat shock protein family A (Hsp70) member 8)
- CDK2 (cyclin dependent kinase 2)
- HSPA4 (heat shock protein family A (Hsp70) member 4)
- YWHAZ (tyrosine 3-monooxygenase/tryptophan 5-monooxygenase activation protein zeta)
- VARS1 (valyl-tRNA synthetase 1)
- NDUFA9 (NADH:ubiquinone oxidoreductase subunit A9)
- PPP1CC (protein phosphatase 1 catalytic subunit gamma)
- TP53 (tumor protein p53)
- PPP1CA (protein phosphatase 1 catalytic subunit alpha)
- MSN (moesin)
- VCAM1 (vascular cell adhesion molecule 1)
- LILRB1 (leukocyte immunoglobulin like receptor B1)
- EGFR (epidermal growth factor receptor)
- ATM (ATM serine/threonine kinase)
- YWHAE (tyrosine 3-monooxygenase/tryptophan 5-monooxygenase activation protein epsilon)
- UBC (ubiquitin C)
- EP300 (EP300 lysine acetyltransferase)
- SQSTM1 (sequestosome 1)
- PPP2R1B (protein phosphatase 2 scaffold subunit Abeta)

Set: Human polyomavirus 7 large T antigen
